# SKMM2

Organism: Homo sapiens
Source: Harmonizome dataset DepMap CRISPR Gene Dependency
Set type: cell line
Association: gene-cell line associations by sensitivity of cell line to gene knockdown
Measurement: relative cell proliferation

Plasma Cell Myeloma cell line (Cancer Dependency Map)

Genes (650):
ERN1, XBP1, LRRN1, CDH20, GP2, EIF2AK3, CCDC83, ARMS2, HERPUD1, PLEKHA4, AADACL4, PDIK1L, ZG16, PLOD1, CFAP157, LRRC27, UBE2J1, RTP2, PIGN, HEPHL1, ERLEC1, PFN3, OR4C15, SLC52A1, PDIA5,
CTRC, TRABD, MARCHF2, PRDM1, QTMAN, ALG3, ANKRD26, CXCL13, RRP8, BCL2, CCDC159, PIM2, HECW2, BRD9, PDCD10, RBP2, ARHGAP45, SEL1L, OR6N1, PRLHR, ZBTB8B, MYL11, RGS6, MTMR14, TCF3,
WFDC2, SPAG7, IKZF1, EPHA2, ALG9, RNF19A, MPDU1, CX3CL1, SERPINB12, KCNJ5, DOK4, MCRIP2, ZNF541, MRO, DDIT3, ACE2, INTU, SMIM11, SGK3, SPATC1, TNFRSF11A, PAAF1, RHBDD2, PRAMEF1, DNAJC3,
ABI3BP, DUS3L, ALG12, AUP1, ATP2C1, CDYL, OR4K17, AZIN1, MAGEA1, MTFR1, ATP11A, FTL, ODC1, TCF15, SLC4A4, VSX2, ZNF507, TGFBI, DMXL1, RNF113B, AAGAB, FAM204A, VSIR, LPXN, APLP2,
DNAL1, PER1, HMX1, CRTAM, IL17RC, CXCL9, IKZF3, PAQR7, SP9, MPP2, TECPR2, SLITRK3, SMLR1, DNAJB11, ARSH, PNPLA1, KANK2, POU2AF1, CCR1, ZNF268, CD52, PCSK1N, SMAD7, NFAM1, UGT2B11,
CDRT15L2, TRIM33, PRR4, TTBK2, CCRL2, CPEB3, SLC35G3, SRM, CCM2, TMEM200C, LDLRAD2, OCIAD2, PGF, IRF4, SHROOM4, MUL1, PRXL2A, TNFRSF9, EFCAB9, ZIC3, NUB1, FXYD6, OR5H2, ENTPD5, OR4E2,
SOWAHA, ASB9, HDAC1, CCDC89, METTL5, C2orf80, INVS, YBX3, SERPINB5, OR5V1, HEXA, OR2T12, KIF4B, TMCC3, TMEM88, CTDSP1, TAOK1, FGFBP3, WDR59, GIP, ALG5, POTEC, OR2B2, THAP3, GPR3,
COX6A2, ATP6V1G3, PRAMEF4, OR2G3, DPM1, OR2T4, STEAP1, CCDC42, FAM53A, KRIT1, PRRT4, SLC4A1, YIPF5, NCOA2, GIMAP6, DISP3, ALS2CL, SNRPN, EVA1C, SPACA1, SLC6A1, VPS39, KLHL40, PAPOLA, INSR,
API5, PITPNB, CACNG7, ALG6, ZNF559, ZNF433, UBXN7, CBX7, B3GALNT1, OR10Z1, TMEM229B, STIM2, IFNLR1, DNAJC22, EZH2, SLC2A7, DHX29, ZNF655, ELOA, APPL2, PLIN4, ABCC3, LGALS9C, PRAMEF20, SIRT4,
DDI2, ATP6V1C2, GKN2, SKOR1, SCRT1, ZNF706, NANOS2, CEP350, EFR3B, HAO1, HIGD1A, PRKAR1A, HLA-DQA2, ZNF514, CDV3, TMEM179, FGF18, OAZ1, FHDC1, DERL3, ZKSCAN7, ANKRD18A, GREB1, RAB3IL1, MBD2,
MMP10, MGAT5B, CCL16, CHRNB3, E2F1, PCDHGA2, EVI2B, TCEAL9, DMWD, TIMP1, SNX19, TMEM131, G6PD, CYGB, CHRNB2, RHOXF2B, CLCC1, IL37, SCAF1, C5, LCN2, ZNF212, CPD, ATP13A1, CLNK,
LIPT1, MUC7, DPM3, PFKFB2, SLC33A1, IL1RAPL2, BHMT, MSGN1, CD74, HILPDA, OR2A14, TRAPPC2L, DOT1L, RUNX1T1, OR5M11, ZNF467, POLI, RNF215, PXK, ZNF628, RAP1GAP, SYT14, TP53I3, GAPVD1, CFC1,
CRAMP1, WBP1L, YBX2, FPR2, FRY, CIROZ, FURIN, UBE2G2, ADCK5, OR6B2, ODF1, PRAMEF11, OR52N4, LIN28A, INPP5E, SMARCD1, FDXACB1, KRT18, EXD1, PIF1, PSME3IP1, PADI2, RBPMS2, OR4K14, FMNL3,
TTC21A, DDRGK1, VSIG10, DNASE1L2, TAF11, FXYD2, COL17A1, PRAME, PDIA6, RHOBTB3, PATE4, RGS22, APBA2, MED23, ALG8, CEP43, VENTX, OR5M8, NKX2-2, ALDH9A1, DPM2, MOB3B, HSD17B6, TSPAN18, RING1,
NPPB, ACYP1, SYNJ2, TOR1A, SUPT7L, GALNT5, FCRL6, MICA, FBXL2, CABS1, CFAP300, IRF9, CAB39, NTHL1, GNGT2, MANF, SLA, KSR2, NUP37, AFF1, CPN1, OR8B8, TSC22D4, UTS2R, POLN,
C2orf78, OR2C1, TBX18, ARHGEF40, RBM12, TCTA, C19orf25, DYRK1A, MAF1, SMCHD1, OR51A7, PTCHD4, UTRN, C16orf54, DGKI, DAW1, TMEM59L, HHIPL1, ZFAND2A, ODR4, QRICH2, TECTA, SERPINC1, EFNB3, PKNOX2,
SLC25A52, KRTAP21-3, HDGFL2, KDM5C, AMELX, AJM1, SSX3, OR1J2, OXT, OR5P3, CABP1, NKX6-2, FAT2, GZMA, NFU1, RAB42, SYNC, ADISSP, PTP4A1, MYL12A, KGD4, KMT2A, NSFL1C, CHRNB4, LEP,
REEP4, CAMK2A, TADA2B, THBS1, THRB, ZNF799, UNC13C, GEM, ZW10, CCR7, MT1HL1, CSNK2A1, MISP, MED16, MARK1, PRAMEF14, DMBX1, POLR3GL, ZMYND12, ZNRF4, RABL3, CNKSR1, TMEM41B, OR2AG1, TTLL6,
MYO16, HOXB3, OR5K1, MAPK13, SCN4A, POTEF, GRAMD1B, TMBIM6, IRS2, GPAM, PNPLA3, SYCE1, CYB5R1, SPOP, ZNF395, H1-6, PATE1, BPHL, SUSD5, SLC20A1, ST8SIA1, CD63, N4BP3, YWHAG, CCDC177,
UBL7, RNF207, FUNDC2, GAP43, NMNAT3, LRRC59, NMNAT1, UBXN2A, TCF7, H4C9, ALAS1, UQCR11, FRMD5, TGM3, RNF149, LELP1, DNAJA2, YWHAQ, MMP21, DRC3, MRPL52, TLR10, ZNF468, FAM81A, SMG9,
GTF2I, OR51G2, CCDC9B, OR6C76, METTL8, OR10H2, AGAP9, TSPO2, DOK7, H2AC1, MTA2, RALA, HAGHL, AKAP6, ZBTB33, TMEM132E, ITPK1, CEP85, ZNF749, C2CD2, STARD3NL, DCK, LCNL1, SLC35D2, CNGB3,
TLCD2, ICOSLG, SLC36A2, MYLK, MLYCD, ITGA10, PLEKHG7, STX2, PRAM1, ZSCAN23, ZNF606, RPRML, GON4L, NYNRIN, RBM15, CFDP1, HRCT1, UBAC2, OR7G3, CHTOP, NAT14, ELAVL3, ZSCAN31, CUEDC1, ALG10B,
ZNF766, EHHADH, EMILIN1, VPS8, ZNF837, PLPP4, ZNF8, CCBE1, FAM3C, MEN1, NHSL1, DPEP3, SLC10A4, TMEM11, LRRD1, RSBN1L, GALNT14, BNIP5, WAPL, MAPK6, VWA5B2, SUMO1, NRAP, PLA2G2E, PI4KB,
MYO5A, CFAP107, MYOT, FAM114A2, AKAP9, FBXO6, TXNDC5, LMCD1, ARFIP1, SLC2A10, GNA11, RBP7, SYNCRIP, NAV3, ECM2, KCNIP1, CNPPD1, R3HCC1, RGS10, COQ10B, KPNA6, C19orf12, TNFSF13, SLMAP, TEX19,
EPHB1, COMMD6, CRIP1, RUNX3, LRRC61, IKBKB, CD8A, CACNG5, B4GALNT2, RBMS2, LOX, ATAD5, PROKR2, IGF1R, BICRA, HMGN4, CORO2A, DAPK3, COBLL1, DLEC1, ADGRA1, SLC25A47, AVIL, UNC45B, CLOCK,
CCL13, TFAP4, SUSD1, EML1, NRBF2, ARHGAP39, GMEB1, POU2F1, UFL1, PHF21B, LRRC52, SEPTIN3, OR10A3, NMUR1, ASAP3, RICTOR, PRND, PXDC1, OR52J3, PMM2, TMEM167A, FCER2, GCSH, SLC2A3, ARHGAP31

Link: https://depmap.org/portal/cell_line/ACH-000363
